pyrimidine nucleoside salvage
Schizosaccharomyces pombe, Gene Ontology annotations

Any process that generates a pyrimidine nucleoside, one of a family of organic molecules consisting of a pyrimidine base covalently bonded to a sugar ribose, from derivatives of it, without de novo synthesis.

Identifier: GO:0043097
Parent terms: is a pyrimidine-containing compound salvage; is a nucleoside salvage; is a pyrimidine nucleoside biosynthetic process
Aspect: biological process
Evidence codes: ISS sequence or structural similarity

Genes annotated directly (2):
- pud1 (pseudouridine-5'-phosphatase Pud1): involved in, ISS
- SPOM_SPCC1020.07 (pseudouridine-5'-phosphatase): involved in, ISS
